# MEF2C (myocyte enhancer factor 2C)

Organism: Homo sapiens
Source: RegNetwork

Targets (303):
ABCD2 ACTB ADGRF1 ADGRF4 ADTRP AFAP1L2 AFTPH AGR2 AGR3 ALOX15B ALOX5AP AMZ1 ANKRD30BL ANO1 ANXA3 APBB1IP APLP2 APOA2 APP AREG ARHGAP27 ARHGAP32 ASCL1 ATP2C1 BCAS1
BHLHE40 BTLA C12orf57 C16orf54 CA2 CALML3 CALML5 CAP1 CAPG CAPS CCDC59 CCL3 CCNB1 CD22 CD37 CD44 CD70 CD74 CDK1 CDKL1 CDKL5 CEACAM5 CELF2 CIITA CLCA2
CLLU1 CLNK COL9A2 CORO1A CPT1B CREB3 CRTAM CRYBG1 CSF2 CSK CSNK2A1 CTSV CXCR3 CYB561A3 CYP1B1 CYTIP DARS1 DENND1C DMKN DNAJB2 DUSP22 EGR2 EP300 EPS15L1 ERCC1
FAHD2B FBXW7 FCER2 FCRL2 FCRL5 FCRLA FERMT1 FLI1 FMN1 FUT3 FUT8 FXYD3 GATA3 GATA4 GCLC GCSAM GLCCI1 GNA15 GPR132 GPR18 GPR183 GPR55 GPR65 GRHL3 GSC
GSDMA H1-4 H2BC5 H4C9 HCST HDAC4 HDAC5 HDAC9 HEPHL1 HMSD HOXC5 HOXC6 HSH2D HVCN1 ICOS IFIT1 IGFL1 IGFL3 IGFLR1 IKZF3 IL12RB1 IL21R IL2RG IL4I1 INPP4B
IQCE IRAG2 IRF2 IRX4 ITGAL ITGAX ITGB4 ITGB7 JUN JUP KLC3 KLF6 KRT13 KRT14 KRT15 KRT17 KRT18 KRT19 KRT31 KRT4 KRT6B KRT6C KRT75 KRT80 KRTDAP
LAD1 LAMA3 LAMC2 LAPTM5 LCP1 LGALS7 LGALS7B LINC01588 LINC02909 LIPG LOC153684 LSR LTB4R2 LUZP6 LY9 MAD1L1 MALAT1 MAP1LC3B2 MAP3K5 MAPK11 MAPK12 MAPK13 MAPK14 MAPK7 MECP2
MEF2A MEF2C MEF2D METTL25 MGLL MIR4513 MMP10 MOXD1 MRPL24 MS4A1 MSX2 MTPN MYH14 MYL2 MYO1B NADK NAPSA NCOA2 NEAT1 NECTIN4 NEK6 NFX1 NIBAN3 NKG7 NONO
NOTCH1 NPNT NR4A1 NUCLEOLIN NUP88 OFD1 OPTN OR10K2 P2RY10 PALLD PDCL3 PERP PGK1 PKP1 PLCG2 PLEK PLEKHS1 PMF1 PPP1R13B PRMT1 PRNP PROM2 PRR15L PTHLH PTPN6
PTPRK PYGL RASAL3 RBM25 RCL1 RDX RECQL5 RFTN1 RHOH RNU11 ROCK1P1 RUBCNL RUNX3 SBSN SCEL SCIMP SDR16C5 SDR42E1 SEMA3C SEMA7A SERPINB10 SERPINB13 SERPINB2 SERPINB3 SERPINB5
SERPINB7 SERPINE2 SH3BP2 SLC16A14 SLC2A5 SMAD2 SMAGP SOST SOX18 SP1 SP140 SPIB SPN SRCAP ST14 ST3GAL1 ST6GALNAC2 STARD13 STX5 SYNCRIP TDRD1 TEAD1 TGM1 THBS1 THBS2
TIFA TLR1 TLR10 TLR6 TLR7 TMEM154 TNFRSF17 TNS4 TRAF3 TSPAN12 TSPOAP1 TWIST2 UBALD2 VEGFA VGLL1 VGLL2 VGLL4 WDR74 WHAMM WWOX XG YAP1 ZBED5 ZBTB32 ZC3H7A
ZCCHC7 ZNF365 ZPBP2
